Organism: Danio rerio
Source: Alliance of Genome Resources disease annotations
Evidence codes: IEA electronic annotation; TAS traceable author statement

Associated genes (5):
- pitpnaa (phosphatidylinositol transfer protein, alpha a): implicated via orthology, IEA based on Pitpna (Mmu)
- pitpnab (phosphatidylinositol transfer protein, alpha b): implicated via orthology, IEA based on Pitpna (Mmu)
- sar1aa (secretion associated, Ras related GTPase 1Aa): implicated via orthology, IEA based on SAR1 (Sce)
- sar1ab (secretion associated, Ras related GTPase 1Ab): implicated via orthology, IEA based on SAR1 (Sce)
- sar1b (secretion associated, Ras related GTPase 1B): implicated, TAS PMID:25559265 | implicated via orthology, IEA based on SAR1 (Sce), SAR1B (Hsa), Sar1b (Mmu)

Disease: chylomicron retention disease
A lipid metabolism disorder characterized by malnutrition, failure to thrive, growth failure, vitamin E deficiency and the absence of chylomicrons and apolipoprotein B48 post-prandially. It has an autosomal recessive inheritance pattern and has material basis in mutations in the SAR1B gene on chromosome 5q31.1.
Identifier: DOID:0060357
Synonyms: ANDD; Anderson disease; Anderson syndrome; CMRD; hypobetalipoproteinemia with accumulation of apolipoprotein B-like protein in intestinal cells; lipid transport defect of intestine
Parent terms: is a hypobetalipoproteinemia; is a Malabsorption Syndromes
